Gene set: Interleukin-6 signaling pathway
Species: Homo sapiens
Database: Enrichr library BioPlanet 2019
Set type: genes taking part in a curated pathway
Resource: https://tripod.nih.gov/bioplanet/

Genes (71):
- PIK3R2 (phosphoinositide-3-kinase regulatory subunit 2)
- MAP2K4 (mitogen-activated protein kinase kinase 4)
- JUNB (JunB proto-oncogene, AP-1 transcription factor subunit)
- CBL (Cbl proto-oncogene)
- A2M (alpha-2-macroglobulin)
- IRF1 (interferon regulatory factor 1)
- HCK (HCK proto-oncogene, Src family tyrosine kinase)
- STAT1 (signal transducer and activator of transcription 1)
- PIAS3 (protein inhibitor of activated STAT 3)
- PTPRE (protein tyrosine phosphatase receptor type E)
- SOCS3 (suppressor of cytokine signaling 3)
- SHC1 (SHC adaptor protein 1)
- GAB2 (GRB2 associated binding protein 2)
- TNFSF11 (TNF superfamily member 11)
- CEBPB (CCAAT enhancer binding protein beta)
- JAK1 (Janus kinase 1)
- STAT3 (signal transducer and activator of transcription 3)
- MYC (MYC proto-oncogene, bHLH transcription factor)
- VIP (vasoactive intestinal peptide)
- CREBBP (CREB binding lysine acetyltransferase)
- MAP2K2 (mitogen-activated protein kinase kinase 2)
- MAP2K6 (mitogen-activated protein kinase kinase 6)
- TYK2 (tyrosine kinase 2)
- AKT1 (AKT serine/threonine kinase 1)
- LMO4 (LIM domain only 4)
- NLK (nemo like kinase)
- HSP90B1 (heat shock protein 90 beta family member 1)
- GRB2 (growth factor receptor bound protein 2)
- VAV1 (vav guanine nucleotide exchange factor 1)
- FGG (fibrinogen gamma chain)
- BCL2L1 (BCL2 like 1)
- IL6R (interleukin 6 receptor)
- IL6 (interleukin 6)
- GAB1 (GRB2 associated binding protein 1)
- CSNK2A1 (casein kinase 2 alpha 1)
- RAF1 (Raf-1 proto-oncogene, serine/threonine kinase)
- MAPK1 (mitogen-activated protein kinase 1)
- PRKCD (protein kinase C delta)
- MAPK14 (mitogen-activated protein kinase 14)
- HRAS (HRas proto-oncogene, GTPase)
- IL6ST (interleukin 6 cytokine family signal transducer)
- LBP (lipopolysaccharide binding protein)
- PIK3CA (phosphatidylinositol-4,5-bisphosphate 3-kinase catalytic subunit alpha)
- CEBPD (CCAAT enhancer binding protein delta)
- NR2F6 (nuclear receptor subfamily 2 group F member 6)
- MCL1 (MCL1 apoptosis regulator, BCL2 family member)
- CRP (C-reactive protein)
- FOS (Fos proto-oncogene, AP-1 transcription factor subunit)
- PTPN11 (protein tyrosine phosphatase non-receptor type 11)
- MAP2K1 (mitogen-activated protein kinase kinase 1)
- GSK3B (glycogen synthase kinase 3 beta)
- JAK3 (Janus kinase 3)
- BAD (BCL2 associated agonist of cell death)
- FOXO1 (forkhead box O1)
- RPS6KB1 (ribosomal protein S6 kinase B1)
- MITF (melanocyte inducing transcription factor)
- PIAS1 (protein inhibitor of activated STAT 1)
- SRF (serum response factor)
- MAPK3 (mitogen-activated protein kinase 3)
- AGT (angiotensinogen)
- TIMP1 (TIMP metallopeptidase inhibitor 1)
- RAC1 (Rac family small GTPase 1)
- PRDM1 (PR/SET domain 1)
- PIK3R1 (phosphoinositide-3-kinase regulatory subunit 1)
- ELK1 (ETS transcription factor ELK1)
- SOS1 (SOS Ras/Rac guanine nucleotide exchange factor 1)
- MAPK11 (mitogen-activated protein kinase 11)
- HDAC1 (histone deacetylase 1)
- NCOA1 (nuclear receptor coactivator 1)
- JUN (Jun proto-oncogene, AP-1 transcription factor subunit)
- JAK2 (Janus kinase 2)
